# carotid stenosis

Organism: Homo sapiens
Source: Harmonizome dataset DISEASES Text-mining Gene-Disease Association Evidence Scores
Set type: disease
Association: gene-disease associations from automated text-mining of biomedical literature
Measurement: association by text-mining

Genes (183):
HABP2, CRP, PGRMC1, SYS1, CD68, MMP9, ALOX15B, PLAT, DEGS2, AKR1D1, PCDHA10, CLPS, LDB1, MMP1, PTGES, AAAS, LDB2, TFPI, CHAC1, ITGA2B, MTHFR, APOA1, PTCH1, SDR9C7, MMP2,
COX5A, SMUG1, SELP, EDIL3, PLA2G7, MON2, S100B, GLA, IRX2-DT, F3, APOH, F7, TNFRSF11B, SPP1, ACE, TNFRSF25, OR10K2, TIMP1, KIFBP, CROCC, SLC39A2, SERPINA12, NAMPT, CDC123, LILRB1,
APOB, ICAM1, GPS1, FUT2, WDR20, TIMM13, NPY5R, CAMK1D, APOE, CD40LG, ATP1A1, SELENBP1, MAPK1IP1L, AMH, F5, KLHL21, EFNA3, IL6, VWF, COG2, ARHGAP32, SELE, MAP6, ARR3, CCL2,
CD63, ARL6IP5, FAM131C, RER1, NCR3, SLC35E2B, CAMK2A, ADGRL4, LRP5, AURKC, POU2F3, FUCA1, RFX5, BMP6, NOTO, IL13RA1, BMP8B, VCAM1, PON1, TNFSF14, ENG, F2, POLB, ITGA2, SERPINC1,
FABP4, FCN3, COL14A1, ZFHX3, AGT, ERCC6L, UST, KLRC2, ADAM15, NCF4, THBD, HPSE2, AANAT, LPL, PLA2G1B, PRRC2A, PALLD, MMD, IGLV5-52, IGLV3-10, MARCHF7, NDUFS7, NOS3, FCN2, MT2A,
MMP3, RBP4, TSPAN8, CREM, MMP8, CD79A, KCNK2, THEM5, AFG2A, CCR2, CIB1, ALB, FABP2, RSPO1, ADAM8, S100A8, LPA, ALOX15, INS, LTA4H, PON3, LIPG, PDGFB, HBA2, S100A10,
VIPR1, NAA10, CRYBB2, CLDN11, CD36, ACSL1, PLG, OR6B2, JAZF1, MMP12, KMT2A, SPSB1, ERAS, SKAP2, ITLN1, MPO, OR10A4, CD163, AOC2, PER1, GREM2, ADAM9, HNRNPK, PTGER4, CRYGD,
KIR3DL1, IMMT, KCNJ13, AHSG, S100A9, JMJD6, HBA1, ENO2
